Disease: Malignant neoplasm of larynx
Species: Homo sapiens
Database: DisGeNET, all sources
UMLS: C0007107
Class: Neoplastic Process

Score 0.3 or more (2):
ADH1B ADH7

Score 0.1 to 0.3 (2):
GSTM1, TP53

Score below 0.1, mostly text-mined (345):
CCND1 EGFR GSTT1 CDKN2A STAT3 BCL2 ERCC1 GSTM2 PIK3CA PIK3CB PIK3CD PIK3CG NR1H2 XRCC1 PROM1 AKT1 ERGIC1 BMI1 CD44 CYP1A1 CYP1B1 ERCC2 ERCC5 GPX1 GSTM3
GSTP1 IFI27 MLH1 MMP9 NBN PSMD9 S100A4 SOX2 ZNRD2 DCTN6 HPGDS TMED7 NLK TICAM2 MIR206 MIR23A TMED7-TICAM2 H3P23 NAT2 ADH1C APAF1 BRCA1 KLF5 CASP3 CDH1
CYP2D6 EPHX1 ERBB2 ESR1 GZMB HIF1A IL6 IL12RB2 IL17A MGMT MPO MT2A MT-CO2 NME1 NOTCH1 OGG1 MAPK8 PTGS2 PTK2 SLC2A1 TERT TNF VEGFA XRCC3 CXCR4
INPP4B CCN4 AKR1A1 CAPN10 SMUG1 DGCR5 UGT1A1 MIR203A MIR21 MIR27A MIR31 COMMD3-BMI1 MTCO2P12 H3P10 NAT1 ACACA ADH5 JAG1 NR0B1 ALDH2 ANXA1 ANXA2 ANXA5 ATF3 AVP
BAX BDNF BRCA2 CALM3 CAPN1 CAST CAT RUNX3 CD14 CCR6 COL7A1 CLDN7 CREB1 CSF2 VCAN CSTA CTNNB1 CTSB CYP2E1 DAPK1 DCN ACE EIF4E EMP1 CTTN
EPHA7 ERCC4 ERCC6 PTK2B FBN2 FGF3 FGFR1 FGFR3 FOS GAPDH GCG GJB5 PDIA3 GSK3B GTF2H1 HADH HK2 HOXC6 HYAL1 IGF1R IL1B IL2 IL2RA CXCL8 ILK
INPPL1 ISG20 ITGB1 KCNH2 LAD1 LASP1 LGALS1 LOX TACSTD2 EPCAM MCL1 MIF KMT2A MMP1 MMP8 MMP11 MPZ MRE11 MSH2 MT1A MT1B MT1E MT1F MT1G MT1H
MT1JP MT1M MT1L MT1X MTHFR MTNR1A MTR MUC1 MUC2 NOS3 NTRK2 PIK3R1 PLOD2 PMP22 PRKD1 MAPK3 PTPN11 RAD23B RAN RBP1 PRPH2 RECQL RELA S100A2 S100A8
CCL20 CXCL12 SLC2A3 SLC3A2 SLPI SOD2 STK11 SYK SYT1 TARBP2 TBX1 TGFB2 TGFB3 TIMP1 TIMP2 XPA XPC ZYX HMGA2 SLC7A5 CHAF1B OGT TNFSF13 SQSTM1 PTTG1
PDLIM7 CNOT8 RECQL5 ABCG2 MAP4K4 ATG5 ISG15 BMS1 CHAF1A RAD50 KHDRBS1 CELF1 PLK2 KLK11 TOPBP1 CHEK2 TREX2 SATB2 DICER1 NUP62 SNHG1 SLC7A11 PLA2G15 CADM1 DCAF12
PRPF31 LAT SETD2 CD274 CNOT7 DCTN4 GDE1 OTUD6B PTOV1 UGT1A7 LARP6 MEG3 UBE2Q1 NLRP2 PAG1 USE1 ACSS2 CMAS ALG1 ACKR3 INTS2 XPO5 CIP2A KMT2C SLC22A23
NOD2 GORASP1 WNK1 UBE2Z C8orf33 FSD1 ELMO3 MYCT1 TET1 SESN2 ATG10 FSD1L ACCS AFAP1-AS1 SNHG12 UCN2 KLHL13 MLIP IL17F KLHDC7B ARL11 SLCO6A1 FUNDC1 IL23R DDX53
POLR1F GSTK1 LINC-PINT MIR125A MIR138-2 MIR139 MIR141 MIR145 MIR149 MIR155 MIR15A MIR16-1 MIR192 MIR196A1 MIR20A MIR217 MIR221 MIR26B MIR29A MIR296 MIR299 MIR33A MIR34A MIR34C MIR375
MIR378A MIR384 MIR363 MIR193B MIR525 MT1IP MNX1-AS1 MIR632 HOTAIR MIR885 MIR365A AD11 MIR1225 MIR1972-1 MIR1469 MIR3713 PCAT19 MIR4768 AK6 LINC02154
